Disease: hypogonadotropic hypogonadism 9 with or without anosmia
Species: Mus musculus
Database: Alliance of Genome Resources disease annotations
Description: A hypogonadotropic hypogonadism that is characterized by autosomal dominant inheritance and has material basis in heterozygous mutation in the NELF gene on chromosome 9q34, sometimes in association with mutation in another gene.
Identifier: DOID:0090085
Synonyms: HH9; NSMF-RELATED CONDITION
Parent terms: is a autosomal dominant disease; is a hypogonadotropic hypogonadism; is a Olfaction Disorders
Evidence codes: IEA electronic annotation

Associated genes (1):
- Nsmf (NMDA receptor synaptonuclear signaling and neuronal migration factor): implicated via orthology, IEA based on NSMF (Hsa)
